Pathway Commons Protein-Protein Interactions
Organism: Homo sapiens
Source: Harmonizome
Protein-protein interactions from low-throughput or high-throughput studies aggregated by Pathway Commons from the following databases: Reactome, NCI Pathways, PhosphoSite, HumanCyc, HPRD, PANTHER, DIP, BioGRID, IntAct, BIND, Transfac, MiRTarBase, Drugbank, Recon X, Comparative Toxicogenomics Database, and KEGG

SMAD9 (MAN1C1; mannosidase, alpha, class 1C, member 1.  (NCBI Entrez Gene Database, 57134))
NRF1 (DPY19L2; dpy-19-like 2 (C. elegans). The protein encoded by this gene belongs to the dpy-19 family. It is highly expressed in testis, and is required for sperm head elongation and acrosome formation during spermatogenesis. Mutations in this gene are associated with an infertility disorder, spermatogenic failure type 9 (SPGF9). [provided by RefSeq, Dec 2011] (NCBI Entrez Gene Database, 283417))
MEPCE, RBBP9, TMSB10, UBC, UPP1, VPS29 (YRDC; yrdC N(6)-threonylcarbamoyltransferase domain containing.  (NCBI Entrez Gene Database, 79693))
MAFIP, NDEL1, NRF1, OIP5, UBC (MIS18A; MIS18 kinetochore protein A.  (NCBI Entrez Gene Database, 54069))
LGALS1, UGGT1 (SUSD2; sushi domain containing 2.  (NCBI Entrez Gene Database, 56241))
POLR2J, SPAG16 (MEIG1; meiosis/spermiogenesis associated 1.  (NCBI Entrez Gene Database, 644890))
E2F1 (NKX6-1; NK6 homeobox 1. In the pancreas, NKX6.1 is required for the development of beta cells and is a potent bifunctional transcription regulator that binds to AT-rich sequences within the promoter region of target genes Iype et al. (2004) [PubMed 15056733].[supplied by OMIM, Mar 2008] (NCBI Entrez Gene Database, 4825))
E2F4, POU5F1 (FOXD3; forkhead box D3. This gene belongs to the forkhead family of transcription factors which is characterized by a distinct forkhead domain. Mutations in this gene cause autoimmune susceptibility 1. [provided by RefSeq, Nov 2008] (NCBI Entrez Gene Database, 27022))
RAD21 (TCF15; transcription factor 15 (basic helix-loop-helix). The protein encoded by this gene is found in the nucleus and may be involved in the early transcriptional regulation of patterning of the mesoderm. The encoded basic helix-loop-helix protein requires dimerization with another basic helix-loop-helix protein for efficient DNA binding. [provided by RefSeq, Jul 2008] (NCBI Entrez Gene Database, 6939))
NRF1, XRN1 (ANGPTL6; angiopoietin-like 6.  (NCBI Entrez Gene Database, 83854))
APP (CCDC60; coiled-coil domain containing 60.  (NCBI Entrez Gene Database, 160777))
KDM1A (CCDC74A; coiled-coil domain containing 74A.  (NCBI Entrez Gene Database, 90557))
NRF1, UBC (MROH6; maestro heat-like repeat family member 6.  (NCBI Entrez Gene Database, 642475))
LGR4 (CCDC157; coiled-coil domain containing 157.  (NCBI Entrez Gene Database, 550631))
UBC (CCDC64B; coiled-coil domain containing 64B.  (NCBI Entrez Gene Database, 146439))
LRRK1, LRRK2 (TEX33; testis expressed 33.  (NCBI Entrez Gene Database, 339669))
KDM1A, SUV39H1, SUV39H2 (CCDC37; coiled-coil domain containing 37.  (NCBI Entrez Gene Database, 348807))
CBX7, CDC42, ELAVL1, RAC1, SNCA, UBC (CDC42SE1; CDC42 small effector 1.  (NCBI Entrez Gene Database, 56882))
HNF1A, HNF4A (MRO; maestro. This gene is specifically transcribed in males before and after differentiation of testis, and the encoded protein may play an important role in a mammalian sex determination. Multiple transcript variants encoding different isoforms have been found for this gene. [provided by RefSeq, Jul 2008] (NCBI Entrez Gene Database, 83876))
UBC (CCDC66; coiled-coil domain containing 66.  (NCBI Entrez Gene Database, 285331))
KDM1A (CCDC74B; coiled-coil domain containing 74B.  (NCBI Entrez Gene Database, 91409))
GNAT1, NPHP3, RBM8A, SRSF9, UBAC1 (UNC119B; unc-119 homolog B (C. elegans).  (NCBI Entrez Gene Database, 84747))
AGT, CCK, HNF1A (ENPEP; glutamyl aminopeptidase (aminopeptidase A).  (NCBI Entrez Gene Database, 2028))
ACO1 (CCDC69; coiled-coil domain containing 69.  (NCBI Entrez Gene Database, 26112))
ELAVL1, UBC (LRRC37B; leucine rich repeat containing 37B.  (NCBI Entrez Gene Database, 114659))
UBC (CTAGE1; cutaneous T-cell lymphoma-associated antigen 1.  (NCBI Entrez Gene Database, 64693))
STAT1 (BPIFB3; BPI fold containing family B, member 3.  (NCBI Entrez Gene Database, 359710))
CIAO1, EWSR1, RAD21, ZDHHC17 (CCDC7; coiled-coil domain containing 7.  (NCBI Entrez Gene Database, 79741))
APP, PRNP, UBC (CCDC149; coiled-coil domain containing 149.  (NCBI Entrez Gene Database, 91050))
ELAVL1, HNF4A, SMAD2, UBC (CCDC25; coiled-coil domain containing 25.  (NCBI Entrez Gene Database, 55246))
